Organism: Homo sapiens
Source: ChEA3 tissue library, urinary
Content: genes co-expressed with the factor in samples of this tissue

Co-expressed genes (300):
MAPK8IP2, LRFN1, EPHA8, SMIM45, FOXB1, ZNF598, KRT18P17, INSM1, ZNF282, GBX2, UTF1, ZNF703, CERS1, MNX1, PRR18, RBM20, FZD9, ISL2, FOXO3B, CTD-2033A16.2, ADIPOR1P2, ZNF574, ESRRAP1, CEP57L1P1, RP11-2C24.5,
NBPF17P, FKBP4P6, AC002069.5, EIF4A1P7, HMGB1P48, SLC25A1P3, GBP1P1, RPL7AP73, GSC2, EEF1A1P2, FEV, KSR1P1, URB2, GJD2, RPL4P5, ATP1A3, PKNOX2, BICC1, NXT1P1, KIF26A, AC009299.5, RNPS1P1, AC006538.4, FBXL19, PKD1P6,
HNRNPFP1, JPH3, RP11-710M11.1, RP11-424C20.2, FAM90A14, AJM1, CTB-33G10.1, RPS2P52, DNAJB5P1, NPM1P14, TUBBP1, MBD3, AC037459.4, ZNF807P, TLX3, FOXD1, SCAF1, AC002310.13, AC003006.7, RP11-41L14.1, TIGD5, FEM1AP2, RP6-186E3.1, CHCHD2P6, RPL5P7,
LMTK1, SEPTIN7P4, RP5-1107A17.2, RP11-166J5.1, RP11-552E4.2, NKX3-2, GNG13, RP11-90H3.1, RP5-1128N12.2, METTL8P1, SEPTIN7P5, FAM90A8, RP11-227D13.2, MKNK2P1, ACTBP8, CTU1, RP3-469D22.1, CDC42SE1, FSCN1P1, ZFP64P1, RP11-274J15.2, PBX2P1, AL050303.12, CASKIN1, POM121L8P,
RPL7P54, ATF4P4, ARHGDIA, ACTG1P16, XRCC6P2, POM121L3P, NHP2P2, RP11-296P7.4, TBL3, NUTF2P8, LRP3, HSPA8P8, DHX37, KRT18P42, RP11-356O22.4, YY1, TBPL2, CCT6P4, RP11-296L22.7, SP9, FRMD8P1, EDC3, HNRNPCL3, DLX4, DUS3L,
PIEZO1P2, UBL4B, RP11-627K11.1, RPS2P45, RP11-713C19.2, GEMIN4, RP5-827C21.1, RP1-309K20.6, FEM1AP1, AP000354.2, ALG1L14P, RP11-496I2.4, HOMER2P2, LPCAT2BP, EN2, ZNF536, POLD1, FAM90A9, FCGR2A, RGS9BP, BHLHA9, BCLAF1P1, RPSAP10, AC093698.1, DPF1,
FAM90A5, AC098826.4, GAPDHP2, FRG2EP, HMGB2P1, MAP3K10, KRT18P25, PRRC2A, RP11-578F21.10, RPL21P127, NOC2L, KCNJ18, NBPF13P, RPL27AP5, NTN3, NKX2-4, PRELID3BP6, CAPN15, RP11-533F5.2, RP11-6K23.1, RP11-395C17.1, RP11-377D9.1, CTD-2571E19.3, FASTK, NF1P5,
VRK3, AC127383.1, BCAR1P1, MAZ, TUBB8P4, WBP1LP6, TCAF1P1, RP11-476M19.1, BRSK2, P2RY11, ZXDA, HASPIN, ERICH3, TWNK, RP11-463C8.4, AC092170.1, PPP1R26P1, RP11-552O4.2, RP5-837M10.1, CDT1, ADAT3, FAM90A3, ANP32D, RP11-261C10.8, PRR7,
ZNF787, DAXX, SKI, MRPS21P6, SCAND3, XRCC3, RP11-561B11.1, RSPH6A, GUCA1B, LBX1, RPL9P18, AC090958.1, DDX54, PHB1P11, HNRNPCL4, AC021016.7, RP11-83J16.1, NKX2-5, CNNM1, ZC3H4, TNRC18P3, CDX2, PPP4C, RPS2P6, MARK2P9,
RPS26P28, EEF1GP5, RP11-361F15.5, MIEF1, PGGT1BP2, AC012354.8, SDK2, NOXO1, CICP20, ATP5F1AP3, E2F1, GJC2, RP11-278L15.6, CCDC166, LRRC47, ZIC2, BRD9P2, RPSAP46, RP11-125H8.1, EEF1A1P8, HCN2, ASPNAT, KIF4B, EIF4BP8, HERC2P10,
GATA6, NLE1, DNAAF5, RP3-347M6.2, PAK4, FOXI3, FBXL14, RP11-405A12.1, AC011530.4, FAM90A16, SETD1A, PELP1, RP11-467L19.11, AC002310.11, AC129492.1, PHB1P3, GTPBP3, SOCS7, KCNJ4, ZNF646, H2AC3P, CTD-2375G15.1, NPTX1, CSK, SUV39H1,
DMRTA2, ZNF687, GBX1, ADRA2C, LINC02693, RPSAP61, FRAT1, PAICSP6, NPAS1, OSTF1P1, RP11-274J2.1, B3GALT6, CCT7P2, KRT18P8, IRF2BP1, PHF13, HSP90AA2P, SPHAR, BCOR, PRR12, SKOR1, HIC2, FZD8, DHX30, MKRN4P

Transcription factor: HMX1 (H6 family homeobox 1)
